Organism: Homo sapiens
Source: MSigDB 2026.2.Hs, Human Phenotype Ontology

Members (194):
TTC19, TTI1, PPIL1, PDE2A, KDM6B, YWHAZ, ATP10A, MED12, GTF2E2, GTF2IRD1, TSC2, OPHN1, TREM2, SRRM2, CACNA1H, TBR1, TOMM40, PTRHD1, PIGH, PCDH19, PUS3, GRN, NOVA2, CIT, SPTBN1,
DBR1, CLIP2, PSAP, CACNA1G, ADNP, POGZ, NF1, VCP, FKBP6, IFNG, CTNNA2, CABP4, NAV3, OCA2, DNAJC6, RFC2, STX1A, GLI3, TELO2, NLGN4X, VPS13A, POLA1, ARSA, FOXP2, NEXMIF,
RPE65, VPS13C, ATRX, TMTC3, GABRG2, DCTN1, TUBB3, LIMK1, EIF4A2, EBP, SLC6A8, FRYL, COG6, ZMYND11, LCA5, CDKL5, GTF2H5, METTL27, SYNGAP1, WLS, GTF2IRD2, SLC6A17, UNC13A, APP, PSEN1,
ERCC2, TBC1D2B, PARK7, HERC1, VPS37D, NTNG2, CHD8, LINGO1, IQSEC2, NTNG1, CCNK, ALMS1, GRIN1, PIDD1, MBD5, GRIK2, PODXL, ATP7B, FOXG1, GABBR2, ALG11, ELN, SMC1A, SNRPN, WARS2,
GABRA1, CARS1, PIK3CA, APC2, KICS2, BAIAP2, TBL2, TMEM270, AMPD2, ABCC8, PRPH2, GABRB3, PRKAR1B, SQSTM1, PSEN2, TARS1, TRANK1, CHAMP1, ITPR1, PLA2G6, TET3, LRRK2, JRK, RNU2-2, MECP2,
SH2B1, CDC40, WDR4, SLC9A6, DYRK1A, SNX14, OTX2, BUD23, MAPT, UBR5, TSC1, HTRA2, NOTCH3, CHMP1A, TDO2, LRAT, LNPK, DPYD, RNF113A, SMARCA2, RTL1, NLGN1, EP300, AARS1, BAZ1B,
ERCC3, SLC2A1, INPP4A, CACHD1, CREBBP, NCF1, CLTC, PGAP1, PRKN, UBE3A, DLK1, ADSL, SORL1, MED13L, AP2M1, CSF1R, MAN2C1, MPLKIP, PIGS, SCN1A, SPATA7, TMEM106B, CNTNAP2, TYROBP, CHD2,
KCNJ13, POU4F1, SNCA, HSD17B10, UCHL1, PINK1, SLC6A1, GM2A, GTF2I, DNAJC30, MEG3, DDX59, NLGN3, EIF4H, SHANK3, SYNJ1, GATAD2B, CAMTA1, CHMP2B

Gene set: HP_ABNORMAL_SOCIAL_BEHAVIOR
Abnormal social behavior. An abnormality of actions or reactions of a person exhibited during social interactions with other individuals. [PMID:36625807]
Exact source: HP:0012433
